Organism: Mus musculus
Source: CellMarker 2.0
Tissue: Brain
Condition: normal

Marker genes (675):
- Dsp: experiment (PMID 33028409)
- Cep104: experiment (PMID 33028409)
- Dcaf1: reported as Vprbp; experiment (PMID 33028409)
- Aurkb (aurora kinase B): experiment (PMID 33028409)
- Brsk2: experiment (PMID 33028409)
- Zfp871 (zinc finger protein 871): experiment (PMID 33028409)
- Sugp1: experiment (PMID 33028409)
- Kif11: experiment (PMID 33028409)
- Zfp521: reported as Znf521; experiment (PMID 33028409); review (PMID 32948690)
- Spen: experiment (PMID 33028409)
- Mex3a: experiment (PMID 33028409)
- Tmem35a: reported as Tmem35; experiment (PMID 33028409)
- Grid2ip: experiment (PMID 33028409)
- Celf6: experiment (PMID 33028409)
- Dach1: experiment (PMID 33028409)
- Napb: experiment (PMID 33028409)
- Dlx1: experiment (PMID 33028409)
- Eomes: experiment (PMID 34601195)
- Brd1 (bromodomain containing 1): experiment (PMID 33028409)
- Tex30: experiment (PMID 33028409)
- Gemin7: experiment (PMID 33028409)
- Pqbp1 (polyglutamine binding protein 1): experiment (PMID 33028409)
- Scn7a: experiment (PMID 33854507)
- Urb1: experiment (PMID 33028409)
- Hells: experiment (PMID 33028409)
- Tle5: reported as Aes; experiment (PMID 33028409)
- Suv39h2: experiment (PMID 33028409)
- Lcorl FL: review (PMID 32948690)
- Prkrip1: experiment (PMID 33028409)
- Rnaseh2b: experiment (PMID 33028409)
- Yrdc: experiment (PMID 33028409)
- Agap2: single-cell sequencing (PMID 29024657)
- Cacna2d1: experiment (PMID 33028409)
- Brd3: experiment (PMID 33028409)
- NESTIN: experiment (PMID 34601195)
- Eif2ak3: experiment (PMID 33028409)
- Daxx (Fas death domain-associated protein): experiment (PMID 33028409)
- Ralyl: experiment (PMID 33028409)
- Smg7: experiment (PMID 33028409)
- Usp48 (ubiquitin specific peptidase 48): experiment (PMID 33028409)
- Cdk2ap1: experiment (PMID 33028409)
- Gtf2e1: experiment (PMID 33028409)
- Chn1: experiment (PMID 33028409)
- Scai: experiment (PMID 33028409)
- Akap8l (A kinase anchor protein 8-like): experiment (PMID 33028409)
- Plppr4: reported as Lppr4; experiment (PMID 33028409)
- Diras1: experiment (PMID 33028409)
- Stx1a: experiment (PMID 33028409)
- Dhx57: experiment (PMID 33028409)
- Zfp644: experiment (PMID 33028409)
- Jpt1: reported as Hn1; experiment (PMID 33028409)
- Trrap: experiment (PMID 33028409)
- Kif21b: experiment (PMID 33028409)
- Adar: experiment (PMID 33028409)
- Camk2b: experiment (PMID 33028409); single-cell sequencing (PMID 29024657)
- Sox2: experiment (PMID 34601195, 35364010)
- Tomm5: experiment (PMID 33028409)
- C3: experiment (PMID 33028409)
- Baz1b (bromodomain adjacent to zinc finger domain, 1B): experiment (PMID 33028409)
- Mark1: experiment (PMID 33028409)
- Zfp935: review (PMID 32948690)
- Hpcal4: single-cell sequencing (PMID 29024657)
- Tlk2: experiment (PMID 33028409)
- Kalrn: experiment (PMID 33028409)
- Ccnb1: experiment (PMID 33028409)
- Nrsn1: single-cell sequencing (PMID 29024657)
- Slc12a5: experiment (PMID 33028409, 34551293)
- Prr12 (proline rich 12): experiment (PMID 33028409)
- Bcl11a_short: review (PMID 32948690)
- Itpka: experiment (PMID 33028409)
- Eno2: experiment (PMID 35226341)
- Slc25a27: experiment (PMID 33028409)
- Mad2l1: experiment (PMID 33028409)
- Hap1: single-cell sequencing (PMID 29024657)
- Cdc40: experiment (PMID 33028409)
- Bcl11a_FL: review (PMID 32948690)
- Slc17a7: experiment (PMID 34397382)
- Mturn: experiment (PMID 33028409)
- Kat2a: experiment (PMID 34601195)
- Camk4 (calcium/calmodulin-dependent protein kinase IV): experiment (PMID 33028409)
- Olig2: review (PMID 32948690)
- Epb41l4b: experiment (PMID 33028409)
- Hopx (HOP homeobox): review (PMID 32948690)
- Mab21l1: experiment (PMID 33028409)
- Tmem132a: experiment (PMID 33028409)
- Ptgds (prostaglandin D2 synthase (brain)): experiment (PMID 31151773)
- Chd8: experiment (PMID 33028409)
- Zfp37: experiment (PMID 33028409)
- Nfib: experiment (PMID 33028409)
- Pcsk1n: single-cell sequencing (PMID 29024657)
- Shank1: experiment (PMID 33028409)
- Slc25a22: experiment (PMID 33028409)
- Smpd4: experiment (PMID 33028409)
- Tet3 (tet methylcytosine dioxygenase 3): experiment (PMID 33028409)
- Nsd1: experiment (PMID 33028409)
- Dzank1 (double zinc ribbon and ankyrin repeat domains 1): experiment (PMID 33028409)
- Asb3: experiment (PMID 33028409)
- Rbfox2: experiment (PMID 33028409)
- Zbtb18: experiment (PMID 33028409)
- Pomgnt2: experiment (PMID 33028409)
- Sfswap: experiment (PMID 33028409)
- Kmt2a: experiment (PMID 33028409)
- Fbxo30: experiment (PMID 33028409)
- Elf2: experiment (PMID 33028409); review (PMID 32948690)
- Nfasc: reported as NF; experiment (PMID 25523827)
- Zfp536: reported as Znf536; experiment (PMID 33028409)
- Sox10: review (PMID 32948690)
- Srsf12: experiment (PMID 33028409)
- Sox4: experiment (PMID 33028409)
- Pde4dip: experiment (PMID 33028409)
- Cnksr2: experiment (PMID 33028409)
- Adgrl1: reported as Lphn1; experiment (PMID 33028409)
- Cic: review (PMID 32948690)
- Mbd3: review (PMID 32948690)
- Sox14 (SRY (sex determining region Y)-box 14): review (PMID 35363520)
- Sobp (sine oculis binding protein): experiment (PMID 33028409)
- Osbpl5 (oxysterol binding protein-like 5): experiment (PMID 33028409)
- Nfib 2: review (PMID 32948690)
- Map9: experiment (PMID 33028409)
- Hp: experiment (PMID 33028409)
- Ccn2: experiment (PMID 34397382)
- GFP: experiment (PMID 32203496)
- Znrd2: reported as Sssca1; experiment (PMID 33028409)
- Mrgbp: experiment (PMID 33028409)
- Zfp62: experiment (PMID 33028409)
- Brd2: experiment (PMID 33028409)
- Cep170: experiment (PMID 33028409)
- Thap2: review (PMID 32948690)
- Mex3d (mex3 RNA binding family member D): experiment (PMID 33028409)
- Dpysl5: experiment (PMID 33028409)
- Brd7: experiment (PMID 33028409)
- Chd7: experiment (PMID 33028409)
- Casd1: experiment (PMID 33028409)
- Tcaf1: reported as Fam115a; experiment (PMID 33028409)
- Arpp21: experiment (PMID 32681824)
- Pola1: experiment (PMID 33028409)
- Syt6: experiment (PMID 33028409)
- Foxk2: experiment (PMID 33028409)
- Zfp423: reported as Znf423; experiment (PMID 33028409)
- Phf14: experiment (PMID 33028409)
- Tyms: experiment (PMID 33028409)
- Morc2a: experiment (PMID 33028409)
- Bag4: experiment (PMID 33028409)
- Epc2: experiment (PMID 33028409)
- Phc2: experiment (PMID 33028409)
- Abca5: experiment (PMID 33028409)
- Zbtb20: review (PMID 32948690)
- Grin1: experiment (PMID 33028409)
- L1cam (L1 cell adhesion molecule): experiment (PMID 33028409)
- Usp29: experiment (PMID 33028409)
- Nasp: experiment (PMID 33028409)
- Rbfox3: experiment (PMID 32203496, 34601195)
- Cadps2: experiment (PMID 33028409)
- Dab2ip: experiment (PMID 33028409)
- Tac2: experiment (PMID 32272058)
- Cdk13: experiment (PMID 33028409)
- Lyrm7: experiment (PMID 33028409)
- Snhg11: experiment (PMID 33854507)
- Fastkd5: experiment (PMID 33028409)
- Sp9: experiment (PMID 33028409)
- Prkcg: experiment (PMID 33028409)
- Gng13: single-cell sequencing (PMID 29024657)
- Cbx2: experiment (PMID 33028409)
- Nfe2l3: review (PMID 32948690)
- Dapk1: experiment (PMID 33028409)
- Madd (MAP-kinase activating death domain): experiment (PMID 33028409)
- Dbn1: experiment (PMID 33028409)
- Zbtb47: review (PMID 32948690)
- Dynll2: single-cell sequencing (PMID 29024657)
- Slc6a2: experiment (PMID 33040619)
- Zfp984: reported as Gm13157; review (PMID 32948690)
- Cacna2d2: experiment (PMID 33028409)
- Ssh2: experiment (PMID 33028409)
- Mki67: reported as Ki67; experiment (PMID 33028409, 34601195)
- Diras2: experiment (PMID 33028409)
- Hmgb3: experiment (PMID 33028409)
- Fat2: experiment (PMID 33028409)
- Kcna4: experiment (PMID 33028409)
- Nefl: single-cell sequencing (PMID 29024657)
- Chaf1a: experiment (PMID 33028409)
- Celsr2: experiment (PMID 33028409)
- Psme4: experiment (PMID 33028409)
- Snap25: experiment (PMID 31411560, 33854507, 34942400); single-cell sequencing (PMID 29024657)
- Gria1: experiment (PMID 33028409)
- Auts2: experiment (PMID 33028409)
- Utp23: experiment (PMID 33028409)
- Gdap1: experiment (PMID 33028409)
- Arhgap39: experiment (PMID 33028409)
- Ncs1: experiment (PMID 33028409)
- Atp1b1: single-cell sequencing (PMID 29024657)
- Stmn3: experiment (PMID 33028409); single-cell sequencing (PMID 29024657)
- Hmg20a: experiment (PMID 33028409)
- Rnft2: experiment (PMID 33028409)
- Arid2: experiment (PMID 33028409)
- Gse1: experiment (PMID 33028409)
- H3K27ac: experiment (PMID 34601195)
- Hmg20b: experiment (PMID 33028409)
- Zfp668: reported as Znf668; experiment (PMID 33028409)
- Tanc2: experiment (PMID 33028409)
- Afap1: experiment (PMID 33028409)
- Htr2c (5-hydroxytryptamine (serotonin) receptor 2C): experiment (PMID 32272058)
- Timeless: experiment (PMID 33028409)
- Serpinc1: experiment (PMID 33028409)
- Bex2: single-cell sequencing (PMID 29024657)
- Cmss1 (cms small ribosomal subunit 1): experiment (PMID 33028409)
- Igfbpl1: experiment (PMID 33028409)
- Cpne9: experiment (PMID 33028409)
- Gpr6: experiment (PMID 32681824)
- Smarcal1: experiment (PMID 33028409)
- Plxna2: experiment (PMID 33028409)
- Zfp868: review (PMID 32948690)
- Cacnb4: experiment (PMID 33028409)
- Phc3: experiment (PMID 33028409)
- Vkorc1l1 (vitamin K epoxide reductase complex, subunit 1-like 1): experiment (PMID 33028409)
- Pou3f2: review (PMID 32948690)
- Meg3: experiment (PMID 29545511, 33484631, 33854507, 35061297)
- Cck: experiment (PMID 32622465)
- Smg8: experiment (PMID 33028409)
- Kdm4a: experiment (PMID 33028409)
- Dck: experiment (PMID 33028409)
- Foxp1: experiment (PMID 35139363)
- Tdrd3 (tudor domain containing 3): experiment (PMID 33028409)
- Emc9: experiment (PMID 33028409)
- Gap43: single-cell sequencing (PMID 29024657)
- Senp3: experiment (PMID 33028409)
- Nsg1: experiment (PMID 33028409)
- Nt5dc3: experiment (PMID 33028409)
- Utp3: experiment (PMID 33028409)
- Lpcat4: experiment (PMID 33028409)
- Rb1: experiment (PMID 33028409)
- Armcx4: experiment (PMID 33028409)
- Smpd3: experiment (PMID 33028409)
- Fnbp1l (formin binding protein 1-like): experiment (PMID 33028409)
- Zmym2: experiment (PMID 33028409)
- Sipa1l1: experiment (PMID 33028409)
- Pak5: reported as Pak7; experiment (PMID 33028409)
- Maoa: experiment (PMID 33040619)
- Pogz: experiment (PMID 33028409)
- Elavl2: experiment (PMID 32758425, 33028409)
- Nsg2: experiment (PMID 33028409)
- Lcor: review (PMID 32948690)
- Pou3f4: experiment (PMID 33028409)
- Ascl1: reported as Mash1; experiment (PMID 34601195); review (PMID 35277192)
- Dut: experiment (PMID 33028409)
- Slc17a6: experiment (PMID 34624220)
- Cstf2t: experiment (PMID 33028409)
- Nup35: experiment (PMID 33028409)
- Kif5c: experiment (PMID 33028409); single-cell sequencing (PMID 29024657)
- Tubb3: experiment (PMID 33028409, 34469751, 34581804)
- Rrm2: experiment (PMID 33028409)
- Neurod2: experiment (PMID 33028409)
- Chd9: experiment (PMID 33028409)
- Fam117b: experiment (PMID 33028409)
- Trp53i11: experiment (PMID 33028409)
- Rasgef1a: single-cell sequencing (PMID 29024657)
- Top2a: experiment (PMID 33028409)
- Mef2c: review (PMID 33831349)
- Tcf20: experiment (PMID 33028409)
- Dlg4: experiment (PMID 33040619)
- Nt5dc2: experiment (PMID 33028409)
- Elavl4: experiment (PMID 33028409)
- Elmod1: experiment (PMID 33028409)
- Trim33: experiment (PMID 33028409)
- Fnbp4: experiment (PMID 33028409)
- Chaf1b: experiment (PMID 33028409)
- Zfp143: reported as Znf143; experiment (PMID 33028409)
- Castor2: reported as Gatsl2; experiment (PMID 33028409)
- Atoh1: review (PMID 35363520)
- Cbx4: experiment (PMID 33028409)
- Iqcb1: experiment (PMID 33028409)
- Nestin: experiment (PMID 26359103)
- Fezf2: review (PMID 32948690)
- Meis2: review (PMID 35363520)
- Tead1 (TEA domain family member 1): experiment (PMID 33028409)
- Ift56: experiment (PMID 33028409)
- Myt1: experiment (PMID 33028409)
- Ammecr1l: experiment (PMID 33028409)
- Cux2_FL: review (PMID 32948690)
- Abracl: experiment (PMID 33028409)
- Cacna1b: experiment (PMID 33040619)
- Cnih2: single-cell sequencing (PMID 29024657)
- Pax6: experiment (PMID 33028409); review (PMID 35363520)
- St18: experiment (PMID 33028409)
- Rasgrp2 (RAS, guanyl releasing protein 2): experiment (PMID 33028409)
- Ptf1a: review (PMID 35363520)
- Lcorl_short: review (PMID 32948690)
- Pias2: experiment (PMID 33028409)
- Lrch2 (leucine-rich repeats and calponin homology (CH) domain containing 2): experiment (PMID 33028409)
- Foxg1: experiment (PMID 33028409)
- Luc7l: experiment (PMID 33028409)
- Csnk1e: experiment (PMID 33028409)
- Stmn1: experiment (PMID 33028409)
- Phf8: experiment (PMID 33028409)
- Nkx2-1: review (PMID 32726626)
- Zfp292: experiment (PMID 33028409)
- Dnmt3a: experiment (PMID 33028409)
- Nfib 1: review (PMID 32948690)
- Nrxn3 (neurexin III): experiment (PMID 33028409)
- Ahdc1: experiment (PMID 33028409)
- Fbxl16: single-cell sequencing (PMID 29024657)
- Kmt2b: experiment (PMID 33028409)
- Phox2b (paired-like homeobox 2b): review (PMID 35277192)
- Gad2: experiment (PMID 32866962, 34764281); review (PMID 34078745)
- Nol4: experiment (PMID 33028409)
- Brsk1: experiment (PMID 33028409)
- Rfx3 (regulatory factor X, 3 (influences HLA class II expression)): experiment (PMID 33028409)
- Cggbp1: experiment (PMID 33028409)
- Ttc3: single-cell sequencing (PMID 29024657)
- Rem2: experiment (PMID 33028409)
- Ahi1: experiment (PMID 33028409); single-cell sequencing (PMID 29024657)
- Nosip: experiment (PMID 33028409)
- Ube2c: experiment (PMID 33028409)
- Moap1: experiment (PMID 33028409)
- Pfdn6: experiment (PMID 33028409)
- Scmh1: experiment (PMID 33028409)
- Cep120: experiment (PMID 33028409)
- Prrc2b: experiment (PMID 33028409)
- Syt5: experiment (PMID 33028409)
- Paxbp1: experiment (PMID 33028409)
- Gle1: experiment (PMID 33028409)
- Cux2: experiment (PMID 32350740); review (PMID 33831349)
- Mtss1: experiment (PMID 33028409)
- Ahsa2: experiment (PMID 33028409)
- Wiz: experiment (PMID 33028409)
- Tcf4: experiment (PMID 33028409)
- Camk2a: experiment (PMID 33028409); single-cell sequencing (PMID 29024657)
- Lrrc8c: experiment (PMID 33028409)
- Slfn9: experiment (PMID 33028409)
- Ociad2: experiment (PMID 33028409)
- Pbx3: experiment (PMID 33028409)
- Shank2: experiment (PMID 33028409)
- Celf5: experiment (PMID 33028409)
- Cntnap1: experiment (PMID 33028409)
- Ttc9b: experiment (PMID 33028409)
- Map3k4: experiment (PMID 33028409)
- Zfp207: review (PMID 32948690)
- Zfp704: reported as Znf704; experiment (PMID 33028409)
- Zfpm2: experiment (PMID 33028409); review (PMID 32948690)
- Cenpc1: reported as Cenpc; experiment (PMID 33028409)
- Atf2: experiment (PMID 33028409)
- Cip2a: reported as Kiaa1524; experiment (PMID 33028409)
- Mpped2: experiment (PMID 33028409)
- Ebf3: experiment (PMID 33028409)
- Gprasp1: experiment (PMID 33028409)
- Lsm14b: experiment (PMID 33028409)
- Cdkn1b: experiment (PMID 33028409)
- Bcl11b: experiment (PMID 33028409); review (PMID 32948690)
- Tbc1d7: experiment (PMID 33028409)
- Pbx1: experiment (PMID 33028409)
- Bod1: experiment (PMID 33028409)
- Ncapg: experiment (PMID 33028409)
- Fam89b (family with sequence similarity 89, member B): experiment (PMID 33028409)
- Phip: experiment (PMID 33028409)
- Cux_short: review (PMID 32948690)
- Champ1: experiment (PMID 33028409)
- Dnajb6: experiment (PMID 33028409)
- Rtn1: experiment (PMID 33028409); single-cell sequencing (PMID 29024657)
- Senp7: experiment (PMID 33028409)
- Lamb1: experiment (PMID 33028409)
- Vip: experiment (PMID 32622465)
- Map1a (microtubule-associated protein 1 A): single-cell sequencing (PMID 29024657)
- Mgst3: experiment (PMID 33028409)
- Ndufaf6: experiment (PMID 33028409)
- Cntn2: experiment (PMID 33028409)
- Psip1: review (PMID 32948690)
- Zfp362: experiment (PMID 33028409)
- Upf2: experiment (PMID 33028409)
- Ighv1-31: experiment (PMID 33028409)
- Epas1: review (PMID 32948690)
- Cdk1: experiment (PMID 33028409)
- Ogt: experiment (PMID 33028409)
- Patz1: experiment (PMID 33028409)
- Bltp1: reported as Kiaa1109; experiment (PMID 33028409)
- Zfp280c: reported as Znf280c; experiment (PMID 33028409)
- Baz2b: experiment (PMID 33028409)
- Gramd1a: experiment (PMID 33028409)
- Tnrc6c: experiment (PMID 33028409)
- Iba1: experiment (PMID 25523827)
- Dcx: experiment (PMID 34087164, 34601195, 35130907)
- Micu3: experiment (PMID 33028409)
- Zfp354c: review (PMID 32948690)
- Rnf227: reported as A030009H04Rik; single-cell sequencing (PMID 29024657)
- Arid5b: review (PMID 32948690)
- Calb2: experiment (PMID 32622465, 33028409)
- Dbh: experiment (PMID 33040619)
- Igf1r: experiment (PMID 33028409)
- Sgtb: experiment (PMID 33028409)
- Pcp4 (Purkinje cell protein 4): single-cell sequencing (PMID 29024657)
- Zfp532: experiment (PMID 33028409)
- Incenp: experiment (PMID 33028409)
- Kif4: experiment (PMID 33028409)
- Dgke: experiment (PMID 33028409)
- Hirip3: experiment (PMID 33028409)
- Caap1: experiment (PMID 33028409)
- Pfdn1: experiment (PMID 33028409)
- Zc2hc1a: experiment (PMID 33028409)
- Arid4b: experiment (PMID 33028409)
- Ly6h: single-cell sequencing (PMID 29024657)
- Meis1: experiment (PMID 33028409)
- Zfp609: reported as Znf609; experiment (PMID 33028409)
- Cep170b (centrosomal protein 170B): experiment (PMID 33028409)
- Rbm15b: experiment (PMID 33028409)
- Spock2: experiment (PMID 33028409)
- Ncoa2: experiment (PMID 33028409)
- Prmt8: experiment (PMID 33028409)
- Rabif: experiment (PMID 33028409)
- Flywch1: experiment (PMID 33028409)
- Nck2: experiment (PMID 33028409)
- Xxylt1: experiment (PMID 33028409)
- Ezh2: experiment (PMID 33028409)
- Eri1: experiment (PMID 33028409)
- Pdp1: experiment (PMID 33028409)
- Brd8 (bromodomain containing 8): experiment (PMID 33028409)
- Abcc4: experiment (PMID 33028409)
- Igsf8: experiment (PMID 33028409)
- Zfp101: review (PMID 32948690)
- Scn4b: experiment (PMID 32681824)
- Prim1: experiment (PMID 33028409)
- Ubash3b: experiment (PMID 33028409)
- Prdm8: experiment (PMID 33028409)
- Selenow: reported as Sepw1; single-cell sequencing (PMID 29024657)
- Lig1: experiment (PMID 33028409)
- Igkc: experiment (PMID 33028409)
- Pbk: experiment (PMID 33028409)
- Ccsap (centriole, cilia and spindle associated protein): experiment (PMID 33028409)
- Celf3: experiment (PMID 33028409)
- Sez6: experiment (PMID 33028409); single-cell sequencing (PMID 29024657)
- Cux1: experiment (PMID 32350740); review (PMID 32948690, 33831349)
- Actl6b: experiment (PMID 33028409)
- Lzts1: experiment (PMID 33028409)
- Tpx2: experiment (PMID 33028409)
- Strbp (spermatid perinuclear RNA binding protein): experiment (PMID 33028409)
- Usp3 (ubiquitin specific peptidase 3): experiment (PMID 33028409)
- Rorb: experiment (PMID 32350740); review (PMID 33831349)
- Prkar1b: experiment (PMID 33028409)
- Nell2 (NEL-like 2): experiment (PMID 33028409)
- Nrde2: experiment (PMID 33028409)
- Dpf1: review (PMID 32948690)
- Ubqln1: experiment (PMID 33028409)
- Gar1: experiment (PMID 33028409)
- Rufy3: experiment (PMID 33028409)
- Smarcd3: experiment (PMID 33028409)
- Cend1 (cell cycle exit and neuronal differentiation 1): experiment (PMID 33028409)
- Bcl7a: experiment (PMID 33028409)
- Cd2bp2: experiment (PMID 33028409)
- Tacc3: experiment (PMID 33028409)
- St7: experiment (PMID 33028409)
- Suds3: experiment (PMID 33028409)
- Camsap1: experiment (PMID 33028409)
- Ctxn1: single-cell sequencing (PMID 29024657)
- Akap9: experiment (PMID 33028409)
- Neuron-specific enolase: experiment (PMID 26470785)
- Ep400: experiment (PMID 33028409)
- Syt1: experiment (PMID 35226341)
- Rit2: experiment (PMID 33028409)
- Pax2: review (PMID 35363520)
- H1f10: reported as H1fx; experiment (PMID 33028409)
- Slc35e1: experiment (PMID 33028409)
- Ramac: reported as Fam103a1; experiment (PMID 33028409)
- Gabra1: experiment (PMID 33028409)
- Hspb1: experiment (PMID 33028409)
- Kif22: experiment (PMID 33028409)
- Kifc5b: experiment (PMID 33028409)
- Ncaph: experiment (PMID 33028409)
- Cyp46a1 (cytochrome P450, family 46, subfamily a, polypeptide 1): experiment (PMID 33028409)
- Zc3h13: experiment (PMID 33028409)
- Rbm4b: experiment (PMID 33028409)
- Rbfox1: experiment (PMID 33028409)
- Arf3: single-cell sequencing (PMID 29024657)
- Pwwp3a: reported as Mum1; experiment (PMID 33028409)
- Psd: experiment (PMID 33028409)
- Ighm: experiment (PMID 33028409)
- Acsl4: experiment (PMID 33028409)
- Dner: experiment (PMID 33028409)
- Sin3b: experiment (PMID 33028409)
- Rora: review (PMID 35363520)
- Med14: experiment (PMID 33028409)
- Smim48: single-cell sequencing (PMID 29024657)
- Qser1: experiment (PMID 33028409)
- NRUROD6: experiment (PMID 34719691)
- H3K9ac: experiment (PMID 34601195)
- Phf20l1: experiment (PMID 33028409)
- Rps19bp1: experiment (PMID 33028409)
- Gdpd1: experiment (PMID 33028409)
- Spc25: experiment (PMID 33028409)
- Id3: review (PMID 35363520)
- Chd6: experiment (PMID 33028409)
- Kctd15 (potassium channel tetramerisation domain containing 15): experiment (PMID 33028409)
- Ndrg4 (N-myc downstream regulated gene 4): experiment (PMID 33057193, 33854507)
- Myo9a: experiment (PMID 33028409)
- Lpgat1: experiment (PMID 33028409)
- Cacnb3: experiment (PMID 33028409)
- Nedd4l: experiment (PMID 33028409)
- Snrpn: single-cell sequencing (PMID 29024657)
- Ehmt1: experiment (PMID 33028409)
- Pde10a: experiment (PMID 32681824)
- Cpne5 (copine V): experiment (PMID 33028409)
- Map2: experiment (PMID 33854507, 34581804); single-cell sequencing (PMID 29024657)
- Chd3: experiment (PMID 33028409); single-cell sequencing (PMID 29024657)
- Pbrm1 (polybromo 1): experiment (PMID 33028409)
- C2cd2l (C2 calcium-dependent domain containing 2-like): experiment (PMID 33028409)
- Cers6: reported as Lass6; review (PMID 32948690)
- Klf12: experiment (PMID 33028409)
- Smg1: experiment (PMID 33028409)
- Tshzz3: review (PMID 32948690)
- Uggt2: experiment (PMID 33028409)
- Setd2: experiment (PMID 33028409)
- Dlg2: experiment (PMID 33028409)
- Ss18l1: experiment (PMID 33028409)
- Ccdc177 (coiled-coil domain containing 177): experiment (PMID 33028409)
- Zmym3 (zinc finger, MYM-type 3): experiment (PMID 33028409)
- Gpsm1: experiment (PMID 33028409)
- Pola2: experiment (PMID 33028409)
- Haus3: experiment (PMID 33028409)
- Hspg2: experiment (PMID 33028409)
- Arx: experiment (PMID 33028409)
- Kat5: experiment (PMID 33028409)
- Rnf214: experiment (PMID 33028409)
- Tle3: experiment (PMID 33028409)
- Aars2: experiment (PMID 33028409)
- Kiaa1598: experiment (PMID 33028409)
- Clvs1: experiment (PMID 33028409)
- H4K12ac: experiment (PMID 34601195)
- S100b (S100 protein, beta polypeptide, neural): single-cell sequencing (PMID 29024657)
- Adnp: experiment (PMID 33028409)
- Nfix: experiment (PMID 33028409)
- Kcnq2: experiment (PMID 33028409)
- Lonrf2: experiment (PMID 33028409)
- Kdm5b: experiment (PMID 33028409)
- Lhx3: experiment (PMID 35139363)
- Rai14: experiment (PMID 33028409)
- Glce: experiment (PMID 33028409)
- Th (tyrosine hydroxylase): experiment (PMID 33040619)
- Cnst: experiment (PMID 33028409)
- Ptprm: experiment (PMID 33028409)
- Reln: experiment (PMID 33028409)
- Dlg3: experiment (PMID 33028409)
- Afdn (afadin, adherens junction formation factor): reported as Mllt4; experiment (PMID 33028409)
- Kdm4b: experiment (PMID 33028409)
- Eif4enif1: experiment (PMID 33028409)
- Msl1: experiment (PMID 33028409)
- Terf2: experiment (PMID 33028409)
- Khdc4: reported as Kiaa0907; experiment (PMID 33028409)
- Zfp148: reported as Znf148; experiment (PMID 33028409)
- Ankrd34b: experiment (PMID 33028409)
- Clk4: experiment (PMID 33028409)
- Smc4: experiment (PMID 33028409)
- Kdm2b: experiment (PMID 33028409)
- Pycr1: experiment (PMID 33028409)
- Usp28: experiment (PMID 33028409)
- Tiam2 (T cell lymphoma invasion and metastasis 2): experiment (PMID 33028409)
- Pcgf2: experiment (PMID 33028409)
- Emsy: experiment (PMID 33028409)
- Gfap: experiment (PMID 34581804)
- Syn1: experiment (PMID 31411560, 33958804)
- Hecw1: experiment (PMID 33028409)
- Stat2: review (PMID 32948690)
- Wdr74: experiment (PMID 33028409)
- Igf2r: experiment (PMID 33028409)
- Chd5 (chromodomain helicase DNA binding protein 5): experiment (PMID 33028409)
- Nsd2: reported as Whsc1; experiment (PMID 33028409)
- Zfp422: reported as Znf22; experiment (PMID 33028409)
- Ehmt2: experiment (PMID 33028409)
- Rph3a: single-cell sequencing (PMID 29024657)
- Syngap1 (synaptic Ras GTPase activating protein 1 homolog (rat)): experiment (PMID 33028409)
- Arg2: experiment (PMID 33028409)
- Tsc22d2: experiment (PMID 33028409)
- Insm1: experiment (PMID 33028409)
- Alkbh8: experiment (PMID 33028409)
- Ryr2: experiment (PMID 33028409)
- Sphkap: experiment (PMID 33028409)
- Ehbp1: experiment (PMID 33028409)
- Exosc4: experiment (PMID 33028409)
- Stau2: experiment (PMID 33028409)
- Ncdn: single-cell sequencing (PMID 29024657)
- Polr2d: experiment (PMID 33028409)
- Tuba8 (tubulin, alpha 8): experiment (PMID 33028409)
- Nrgn: single-cell sequencing (PMID 29024657)
- Bcl11a (BCL11 transcription factor A): experiment (PMID 33028409)
- Pias4: experiment (PMID 33028409)
- Bhlhe40: review (PMID 32948690)
- Dgkg: experiment (PMID 33028409)
- Stmn2: experiment (PMID 33028409, 34624220, 34942400); single-cell sequencing (PMID 29024657)
- Map4k3: experiment (PMID 33028409)
- Bcl9: experiment (PMID 33028409)
- Plppr3: reported as Lppr3; experiment (PMID 33028409)
- Sugp2: experiment (PMID 33028409)
- Foxp2: review (PMID 35363520)
- Map1b: single-cell sequencing (PMID 29024657)
- Wdr47: experiment (PMID 33028409)
- Sox5: review (PMID 32948690)
- Foxj3: experiment (PMID 33028409)
- Tgfb1: experiment (PMID 33028409)
- Pvalb: experiment (PMID 32622465)
- Ephb2: experiment (PMID 33028409)
- Zfp280d: experiment (PMID 33028409)
- Wdhd1: experiment (PMID 33028409)
- Noa1: experiment (PMID 33028409)
- Ccdc71l: experiment (PMID 33028409)
- Gprin1: experiment (PMID 33028409)
- Smc5: experiment (PMID 33028409)
- Atad2b: experiment (PMID 33028409)
- Sst: experiment (PMID 32622465)
- St8sia3: experiment (PMID 33028409)
- Sema7a: experiment (PMID 33028409)
- Serpini1: experiment (PMID 33028409)
- Ppfia2: experiment (PMID 33028409)
- Usp22: experiment (PMID 33028409)
- Gad1: experiment (PMID 32234482, 32866962, 33028409, 34764281); review (PMID 34078745)
- Camk2n1: single-cell sequencing (PMID 29024657)
- Atp1a3: single-cell sequencing (PMID 29024657)
- Kdm5a: experiment (PMID 33028409)
- Olig1: review (PMID 32948690)
- Vezf1: experiment (PMID 33028409)
- Sirt6 (sirtuin 6): experiment (PMID 33028409)
- Cds1: experiment (PMID 33028409)
- PSA-NCAM: experiment (PMID 34601195)
- Rbm38 (RNA binding motif protein 38): experiment (PMID 33028409)
- Ctif: experiment (PMID 33028409)
- Zscan21: experiment (PMID 33028409)
- Myt1l: review (PMID 32948690); single-cell sequencing (PMID 29024657)
- Dcp1a: experiment (PMID 33028409)
- Unc13c: single-cell sequencing (PMID 29024657)
- Syne2: experiment (PMID 33028409)
- Dnajc9: experiment (PMID 33028409)
- Ccnt1 (cyclin T1): experiment (PMID 33028409)
- Ppp1r1b: experiment (PMID 32622465)
- Smarca5: experiment (PMID 33028409)
- Sox8: review (PMID 32948690)
- Sez6l2: experiment (PMID 33028409)
- Slc32a1: experiment (PMID 34624220)
- Arfrp1: experiment (PMID 33028409)
- Ankhd1: experiment (PMID 33028409)
- Rab3c: single-cell sequencing (PMID 29024657)
- Fam120b (family with sequence similarity 120, member B): experiment (PMID 33028409)
- Pcdh17: experiment (PMID 33028409)
- Hoxc6: experiment (PMID 35139363)
- Islr2: experiment (PMID 33028409)
- Calcrl: experiment (PMID 33221554)
- Suz12: experiment (PMID 33028409)
- Rcor2: experiment (PMID 33028409)
- Mapk8: experiment (PMID 33028409)
- Scg2: experiment (PMID 33028409); single-cell sequencing (PMID 29024657)
- Igsf3: experiment (PMID 33028409)
- Nsrp1: experiment (PMID 33028409)
- Fabp7: experiment (PMID 34601195)
- Cplx2: experiment (PMID 33028409); single-cell sequencing (PMID 29024657)
- Hoxc9: experiment (PMID 35139363)
- Ing1: experiment (PMID 33028409)
- Prox1: experiment (PMID 33028409)
- Celf4: experiment (PMID 33028409); single-cell sequencing (PMID 29024657)
- Rfx7: review (PMID 32948690)
- Gabrb2: experiment (PMID 33028409)
- Plg: experiment (PMID 33028409)
- Fam185a: experiment (PMID 33028409)
- Sap130: experiment (PMID 33028409)
- Grin2b: experiment (PMID 33028409)
- Atad5 (ATPase family, AAA domain containing 5): experiment (PMID 33028409)
- Spin1: experiment (PMID 33028409)
- Gramd1b: experiment (PMID 33028409)
- Med10: experiment (PMID 33028409)
- Camta1: experiment (PMID 33028409)
- BC068157: experiment (PMID 33028409)
- Kif5a: single-cell sequencing (PMID 29024657)
- Casp2: experiment (PMID 33028409)
- Minpp1 (multiple inositol polyphosphate histidine phosphatase 1): experiment (PMID 33028409)
- Rai1: experiment (PMID 33028409)
- Ctcf: experiment (PMID 33028409)
- Ndufa1: experiment (PMID 33028409)
- Sepsecs: reported as SLA; experiment (PMID 34397382)
- Tbr1: experiment (PMID 33028409); review (PMID 32948690)
- Olfm1: experiment (PMID 33028409)
- Arid1b: experiment (PMID 33028409)
- Nptxr: experiment (PMID 33028409)
- Phc1: experiment (PMID 33028409)

Cell type: Neuron, Brain
Cell Ontology: CL:0000540
Papers: Methamphetamine-induced cell death: selective vulnerability in neuronal subpopulations of the striatum in mice. Neuroscience 2006 (PMID 16650608) | AQP4 gene deletion in mice does not alter blood-brain barrier integrity or brain morphology. Neuroscience 2009 (PMID 19345723) | Associations between brain microstructures, metabolites, and cognitive deficits during chronic HIV-1 infection of humanized mice. Molecular neurodegeneration 2014 (PMID 25523827) | [Inducing effects of different microenvironments on the differentiation of mouse induced pluripotent stem cells into neuron-like cells]. Xi bao yu fen zi mian yi xue za zhi = Chinese journal of cellular and molecular 2015 (PMID 26359103) | Diabetic Stroke Severity: Epigenetic Remodeling and Neuronal, Glial, and Vascular Dysfunction. Diabetes 2015 (PMID 26470785) | Enrichment and isolation of neurons from adult mouse brain for ex vivo analysis. Journal of neuroscience methods 2017 (PMID 28336359) | Determination of Brain-Regional Blood Perfusion and Endogenous cPKCgamma Impact on Ischemic Vulnerability of Mice with Global Ischemia. Neurochemical research 2017 (PMID 28597398) | Detecting Activated Cell Populations Using Single-Cell RNA-Seq. Neuron 2017 (PMID 29024657)
